Organism: Xenopus tropicalis
Source: Alliance of Genome Resources disease annotations
Evidence codes: IEA electronic annotation

Associated genes (1):
- bmp1 (bone morphogenetic protein 1): implicated via orthology, IEA based on BMP1 (Hsa), bmp1a (Dre)

Disease: osteogenesis imperfecta type 13
An osteogenesis imperfecta that has material basis in mutation in the BMP1 gene on chromosome 8p21.
Identifier: DOID:0110342
Synonyms: BMP1-related condition; OI13; OI, type XIII; osteogenesis imperfecta type XIII
Parent terms: is a autosomal recessive disease; is a osteogenesis imperfecta
